acetylputrescine deacetylase activity
Pseudomonas aeruginosa PAO1, Gene Ontology annotations

Catalysis of the reaction: N-acetylputrescine + H2O = acetate + putrescine.

Identifier: GO:0047609
Parent terms: is a hydrolase activity, acting on carbon-nitrogen (but not peptide) bonds, in linear amides; is a deacetylase activity
Aspect: molecular function
Evidence codes: EXP inferred from experiment; IEA electronic annotation

Genes annotated directly (2):
- PA0321 (acetylpolyamine aminohydrolase): enables, EXP PMID:26956223; IEA
- aphA (acetylpolyamine aminohydrolase): enables, EXP PMID:18192388; EXP PMID:26956223; IEA
